# PD228071

Organism: Homo sapiens
Source: Probes & Drugs

Targets (5):
- MEN1 (menin 1): biochemical pActivity 4.95
- KMT2A (lysine methyltransferase 2A): biochemical pActivity 4.95
- POLB (DNA polymerase beta): biochemical pActivity 6.3
- THRB (thyroid hormone receptor beta): biochemical pActivity 4.12
- LMNA (lamin A/C): biochemical pActivity 5.0
